# optic placode

Organism: Mus musculus
Source: Alliance of Genome Resources curated wild-type expression
Aspect: anatomical structure

Genes expressed here (3):
- Bmp7 (bone morphogenetic protein 7): (TS14, knock-in reporter) PMID:17936743
- Dmbx1 (diencephalon/mesencephalon homeobox 1): (TS13, RNA in situ) PMID:12055180
- Pax2 (paired box 2): (TS13, RNA in situ) PMID:11133159

Identifier: EMAPA:36752
Parent terms: is a cranial placode
